# regulation of long-term neuronal synaptic plasticity

Organism: Sus scrofa
Source: Gene Ontology annotations
Aspect: biological process
Evidence codes: IBA biological aspect of ancestor; IEA electronic annotation

A process that modulates long-term neuronal synaptic plasticity, the ability of neuronal synapses to change long-term as circumstances require. Long-term neuronal synaptic plasticity generally involves increase or decrease in actual synapse numbers.

Genes annotated directly (1):
- RAB5A (RAB5A, member RAS oncogene family): involved in, IBA

Genes annotated directly: involved in, IEA (4):
APP, NETO1, SYNGR1, SYP

Further genes annotated to more specific terms (4):
- FXR2 (FMR1 autosomal homolog 2)
- FMR1 (Fragile X messenger ribonucleoprotein 1)
- FXR1 (FMR1 autosomal homolog 1)
- NEURL1 (neuralized E3 ubiquitin protein ligase 1)

Identifier: GO:0048169
Parent terms: is a regulation of neuronal synaptic plasticity
Child terms with annotated genes: positive regulation of long-term neuronal synaptic plasticity (4)
